7-dehydrocholesterol reductase activity
Bos taurus, Gene Ontology annotations

Catalysis of the reaction: cholesterol + NADP+ = 7-dehydrocholesterol + H+ + NADPH.

Identifier: GO:0047598
Parent terms: is a oxidoreductase activity, acting on the CH-CH group of donors, NAD or NADP as acceptor
Aspect: molecular function
Evidence codes: IBA biological aspect of ancestor; IEA electronic annotation; ISS sequence or structural similarity

Genes annotated directly (1):
- DHCR7 (7-dehydrocholesterol reductase): enables, IEA; ISS; IBA
